GO term: transposable element silencing by piRNA-mediated DNA methylation
Species: Sus scrofa
Database: Gene Ontology annotations
Description: A transposable element silencing mechanism mediated by Piwi-associated RNA (piRNA)-directed DNA methylation. This results in a heterochromatin assembly, a chromatin conformation that is refractory to transcription.
Identifier: GO:0141196
Synonyms: transposable element silencing by piRNA-directed DNA methylation
Parent terms: is a transposable element silencing by heterochromatin formation; is a gene silencing by piRNA-directed DNA methylation
Aspect: biological process
Evidence codes: IBA biological aspect of ancestor; IEA electronic annotation; ISS sequence or structural similarity

Genes annotated directly (2):
- SPOCD1 (SPOC domain containing 1): involved in, IBA
- DDX4 (DEAD-box helicase 4): involved in, ISS

Genes annotated directly: involved in, IEA (8):
- TDRD5 (tudor domain containing 5)
- TDRD9 (tudor domain containing 9)
- FKBP6 (FKBP prolyl isomerase family member 6 (inactive))
- PIWIL2 (piwi like RNA-mediated gene silencing 2)
- DNMT3L (DNA methyltransferase 3 like)
- DNMT3A (DNA methyltransferase 3 alpha)
- C6H19orf84 (chromosome 6 C19orf84 homolog)
- TDRD1 (tudor domain containing 1)
